Compound: GSK2593074A
Species: Homo sapiens
Database: Probes & Drugs

Targets (17):
- ABL1 (ABL proto-oncogene 1, non-receptor tyrosine kinase): inhibitor; biochemical pActivity 6.25
- ABL2 (ABL proto-oncogene 2, non-receptor tyrosine kinase): inhibitor; biochemical pActivity 6.19
- AURKB (aurora kinase B): inhibitor; biochemical pActivity 6.16
- EIF2AK1 (eukaryotic translation initiation factor 2 alpha kinase 1): biochemical pActivity 5.73
- EIF2AK2 (eukaryotic translation initiation factor 2 alpha kinase 2): biochemical pActivity 6.01
- EIF2AK3 (eukaryotic translation initiation factor 2 alpha kinase 3): biochemical pActivity 8.89; cellular pActivity 7.52
- EPHB6 (EPH receptor B6): inhibitor; biochemical pActivity 6.82
- LCK (LCK proto-oncogene, Src family tyrosine kinase): inhibitor; biochemical pActivity 6.26
- MAP2K5 (mitogen-activated protein kinase kinase 5): inhibitor; biochemical pActivity 6.01
- MAP4K1 (mitogen-activated protein kinase kinase kinase kinase 1): inhibitor; biochemical pActivity 5.79
- MAP4K3 (mitogen-activated protein kinase kinase kinase kinase 3): inhibitor; biochemical pActivity 5.8
- MAP4K5 (mitogen-activated protein kinase kinase kinase kinase 5): inhibitor; biochemical pActivity 6.52
- MCM5 (minichromosome maintenance complex component 5): inhibitor; biochemical pActivity 5.81
- PTK6 (protein tyrosine kinase 6): inhibitor; biochemical pActivity 5.87
- RIPK2 (receptor interacting serine/threonine kinase 2): inhibitor; biochemical pActivity 6.92
- STK3 (serine/threonine kinase 3): inhibitor; biochemical pActivity 5.72
- STK4 (serine/threonine kinase 4): inhibitor; biochemical pActivity 5.95
